filopodium membrane
Homo sapiens, miEAA, miRPathDB GO Cellular component mature

microRNAs (3):
hsa-miR-3615, hsa-let-7b-5p, hsa-miR-219b-3p
